GO term: methionyl-tRNA formyltransferase activity
Species: Xenopus laevis
Database: Gene Ontology annotations
Description: Catalysis of the reaction: 10-formyltetrahydrofolate + L-methionyl-tRNA + H2O = tetrahydrofolate + N-formylmethionyl-tRNA.
Identifier: GO:0004479
Parent terms: is a hydroxymethyl-, formyl- and related transferase activity; is a catalytic activity, acting on a tRNA
Aspect: molecular function
Evidence codes: IEA electronic annotation

Genes annotated directly (1):
- mtfmt.L (mitochondrial methionyl-tRNA formyltransferase L homeolog): enables, IEA
